Organism: Homo sapiens
Source: Enrichr library Virus-Host PPI P-HIPSTer 2020
Set type: human proteins that interact, or are predicted to interact, with a virus or viral protein
Resource: http://phipster.org/

Genes (31):
YWHAZ, IGSF3, YWHAH, FN1, LAMA2, CSMD2, BAG3, TIMD4, ELAVL1, SRC, CD46, SVEP1, GRB2, STAT3, CSNK2A1, SFN, ICAM1, YWHAE, YWHAB, CD101, YWHAG, CD8A, NPM1, CSMD3, CSMD1,
STAT1, CD55, YWHAQ, SELP, APP, C4BPA

Set: Human rhinovirus B91 1B
